Organism: Homo sapiens
Source: CellMarker 2.0
Tissue: Bone marrow
Condition: normal

Marker genes (1):
- TFRC (transferrin receptor): reported as CD71; experiment (PMID 29545397)

Cell type: Mast cell progenitor, Bone marrow
Cell Ontology: CL:0000831
Papers: Molecular transitions in early progenitors during human cord blood hematopoiesis. Molecular systems biology 2018 (PMID 29545397)
